# hypotrichosis 13

Organism: Xenopus tropicalis
Source: Alliance of Genome Resources disease annotations
Evidence codes: IEA electronic annotation

A hypotrichosis that has material basis in a autosomal dominant mutation of the KRT71 gene on chromosome 12q13.13.

Associated genes (3):
- krt78.2 (keratin 78, gene 2): implicated via orthology, IEA based on KRT71 (Hsa)
- krt78 (keratin 78, gene 1): implicated via orthology, IEA based on KRT71 (Hsa), Krt71 (Mmu)
- krt78.4 (keratin 78, gene 4): implicated via orthology, IEA based on KRT71 (Hsa), Krt71 (Mmu)

Identifier: DOID:0110710
Synonyms: HYPT13
Parent terms: is a autosomal dominant disease; is a hypotrichosis
